Organism: Mus musculus
Source: miEAA, miRTarBase mature

microRNAs (8):
- mmu-miR-707
- mmu-miR-467f
- mmu-miR-467g
- mmu-miR-669c-3p
- mmu-miR-590-3p
- mmu-miR-466f-3p
- mmu-miR-129-5p
- mmu-miR-466q

microRNA set: Nyap2
